# SEPT11

Organism: Homo sapiens
Source: miEAA, NPInter mature

microRNAs (75):
hsa-miR-1207-3p, hsa-miR-1208, hsa-miR-1226-3p, hsa-miR-124-3p, hsa-miR-1257, hsa-miR-125a-3p, hsa-miR-125b-1-3p, hsa-miR-1301-3p, hsa-miR-138-2-3p, hsa-miR-139-3p, hsa-miR-142-3p, hsa-miR-148a-3p, hsa-miR-155-3p, hsa-miR-181a-3p, hsa-miR-181b-5p, hsa-miR-181c-3p, hsa-miR-181d-5p, hsa-miR-2052, hsa-miR-20a-3p, hsa-miR-27a-3p, hsa-miR-27b-3p, hsa-miR-300, hsa-miR-302c-3p, hsa-miR-3074-3p, hsa-miR-30a-3p,
hsa-miR-30d-3p, hsa-miR-30e-3p, hsa-miR-3120-3p, hsa-miR-3121-3p, hsa-miR-3148, hsa-miR-3159, hsa-miR-3163, hsa-miR-3168, hsa-miR-3185, hsa-miR-3192-5p, hsa-miR-3202, hsa-miR-330-3p, hsa-miR-362-3p, hsa-miR-381-3p, hsa-miR-382-3p, hsa-miR-4262, hsa-miR-4270, hsa-miR-4275, hsa-miR-4282, hsa-miR-4286, hsa-miR-4310, hsa-miR-4328, hsa-miR-500b-5p, hsa-miR-502-3p, hsa-miR-543,
hsa-miR-544a, hsa-miR-545-3p, hsa-miR-548a-5p, hsa-miR-548b-3p, hsa-miR-548c-3p, hsa-miR-548h-5p, hsa-miR-548i, hsa-miR-548j-5p, hsa-miR-548p, hsa-miR-556-3p, hsa-miR-562, hsa-miR-576-3p, hsa-miR-577, hsa-miR-579-3p, hsa-miR-582-3p, hsa-miR-589-3p, hsa-miR-590-3p, hsa-miR-608, hsa-miR-623, hsa-miR-633, hsa-miR-640, hsa-miR-648, hsa-miR-670-3p, hsa-miR-711, hsa-miR-769-3p
